TG(16:1(9Z)/24:1(15Z)/20:3(5Z,8Z,11Z))
Homo sapiens, Harmonizome dataset HMDB Metabolites of Enzymes

Link: http://www.hmdb.ca/metabolites/HMDB48725
Set type: metabolite
Association: protein-metabolite associations by manual literature curation
Measurement: association by literature curation

Genes (34):
CPT2 P4HB CD36 APOC3 APOB MOGAT2 CPT1A LPL PLB1 CPT1B PNLIPRP1 SLC27A1 PNPLA3 MOGAT1 LIPF LIPC APOA1 MOGAT3 CEL LIPA MGLL APOA4 APOA5 APOE PNLIP
PNPLA4 DGAT2 LIPE CES1 LIPG MTTP CETP DGAT1 PNLIPRP2
